GO term: intracellular membrane-bounded organelle
Species: Homo sapiens
Database: Gene Ontology annotations
Description: Organized structure of distinctive morphology and function, bounded by a single or double lipid bilayer membrane and occurring within the cell. Includes the nucleus, mitochondria, plastids, vacuoles, and vesicles. Excludes the plasma membrane.
Identifier: GO:0043231
Synonyms: intracellular membrane-enclosed organelle
Parent terms: is a membrane-bounded organelle; is a intracellular organelle
Child terms with annotated genes: nucleus (7558); mitochondrion (1761); vacuole (912); endoplasmic reticulum (2141); endoplasmic reticulum-Golgi intermediate compartment (140); Golgi apparatus (1578); cis-Golgi network (85); platelet dense tubular network (11); microbody (149); intracellular vesicle (2631); migrasome (6); TMEM240-body (2); omegasome (5)
Aspect: cellular component
Further genes annotated only to more specific terms: 12438
Evidence codes: IDA direct assay; IMP mutant phenotype; ISS sequence or structural similarity; NAS non-traceable author statement; TAS traceable author statement

Genes annotated directly (41):
- ALDH3A2 (aldehyde dehydrogenase 3 family member A2): located in, IDA PMID:9133646
- APOB (apolipoprotein B): located in, TAS PMID:7853698
- AQP9 (aquaporin 9): located in, IDA PMID:18718702
- BNIP1 (BCL2 interacting protein 1): located in, IDA PMID:7954800
- BNIP2 (BCL2 interacting protein 2): located in, IDA PMID:7954800
- CHPT1 (choline phosphotransferase 1): located in, NAS PMID:10893425
- CLU (clusterin): located in, IDA PMID:22689054
- CYP1A2 (cytochrome P450 family 1 subfamily A member 2): located in, IDA PMID:2813353
- CYP2C19 (cytochrome P450 family 2 subfamily C member 19): located in, TAS PMID:3442670
- CYP2C9 (cytochrome P450 family 2 subfamily C member 9): located in, TAS PMID:2827463; TAS PMID:3032244; IDA (part of liver) PMID:9618440
- CYP2F1 (cytochrome P450 family 2 subfamily F member 1): located in, IDA PMID:10383923
- CYP39A1 (cytochrome P450 family 39 subfamily A member 1): located in, TAS PMID:10748047
- CYP3A4 (cytochrome P450 family 3 subfamily A member 4): located in, TAS PMID:3460094
- CYP3A5 (cytochrome P450 family 3 subfamily A member 5): located in, TAS PMID:2732228
- CYP4A11 (cytochrome P450 family 4 subfamily A member 11): located in, IDA (part of renal cortex interstitium) PMID:10660572; IDA (part of liver; part of renal cortex interstitium) PMID:9618440; IDA (part of liver) PMID:9799565
- CYP4F2 (cytochrome P450 family 4 subfamily F member 2): located in, IDA (part of renal cortex interstitium) PMID:10660572; IDA PMID:20861217; IDA PMID:24138531; IDA (part of liver; part of renal cortex interstitium) PMID:9618440; 1 more
- DDOST (dolichyl-diphosphooligosaccharide--protein glycosyltransferase non-catalytic subunit): located in, IDA PMID:9642163
- DPAGT1 (dolichyl-phosphate N-acetylglucosaminephosphotransferase 1): located in, IDA PMID:12872255
- EPHX3 (epoxide hydrolase 3): located in, IDA PMID:22798687
- ERO1A (endoplasmic reticulum oxidoreductase 1 alpha): located in, TAS PMID:10671517
- FADS1 (fatty acid desaturase 1): located in, NAS PMID:10601301
- GANAB (glucosidase II alpha subunit): located in, IMP PMID:10929008
- GLRA1 (glycine receptor alpha 1): located in, IDA PMID:7506679
- HSD17B3 (hydroxysteroid 17-beta dehydrogenase 3): located in, TAS PMID:8075637
- HSPA5 (heat shock protein family A (Hsp70) member 5): located in, IDA PMID:22689054
- LTC4S (leukotriene C4 synthase): located in, TAS PMID:1454853
- MGST2 (microsomal glutathione S-transferase 2): located in, IDA PMID:8703034
- OAS2 (2'-5'-oligoadenylate synthetase 2): located in, TAS PMID:2440675
- OAS3 (2'-5'-oligoadenylate synthetase 3): located in, TAS PMID:2440675
- PIK3C2B (phosphatidylinositol-4-phosphate 3-kinase catalytic subunit type 2 beta): located in, IDA PMID:9830063
- POR (cytochrome p450 oxidoreductase): located in, IDA (part of liver) PMID:9618440
- PRDX5 (peroxiredoxin 5): located in, IDA PMID:15785239
- PRKCSH (PRKCSH beta subunit of glucosidase II): located in, IMP PMID:10929008
- RDH16 (retinol dehydrogenase 16): located in, IDA PMID:9677409; TAS PMID:9677409
- RNF125 (ring finger protein 125): located in, IDA PMID:17990982
- SLC35B1 (solute carrier family 35 member B1): located in, TAS PMID:9010752
- SPATA18 (spermatogenesis associated 18): located in, IDA PMID:21264228
- SQLE (squalene epoxidase): located in, IDA PMID:30626872
- STS (steroid sulfatase): located in, TAS PMID:6957717
- STX16 (syntaxin 16): located in, IDA PMID:9587053
- STX2 (syntaxin 2): located in, TAS PMID:8466509

Genes annotated directly: located in, ISS (4):
CYP4F12, CYP7A1, IRS1, VCP
